# HIPK2 (homeodomain interacting protein kinase 2)

Organism: Homo sapiens
Source: KEA3, STRING.bind library
Content: physical partners from STRING

Interacting proteins (25):
AXIN1 CNOT7 CNOT8 CREB1 CTBP2 DAXX DDX39A FAS GATA4 HMGA1 MDM4 NKX2-5 PIN1 SIRT1 SLC7A9 SRC SUMO1 SUMO2 SUMO3 SUMO4 TNFRSF1A TP53 TP53INP1 TRADD UBE2I
